Organism: Homo sapiens
Source: miEAA, miRTarBase mature

microRNAs (1):
- hsa-miR-92a-3p

microRNA set: DHRS7B
